Organism: Mus musculus
Source: Enrichr library ESCAPE
Set type: gene sets from embryonic stem cell studies: binding targets, perturbation responses, interactions and screen hits
Resource: http://www.maayanlab.net/ESCAPE/

Genes (1216):
1700018B24Rik, 1700028K03Rik, 2410005O16RIK, 2510009E07Rik, 2900005J15Rik, 38605, 4921515A04RIK, 4930429B21Rik, 4930447C04Rik, 4930515G01Rik, 4930542C12Rik, 4930599N23Rik, 4933430I17Rik, Grp, 5730596B20Rik, 5930403N24Rik, 6030405A18, 9030612E09Rik, 9430077A04Rik, 9630013D21Rik, 9930014A18Rik, A330008L17Rik, A730085E03Rik, A830073O21Rik, AB041550,
Abca1, Abca4, Abhd6, Acat1, Ccr9, Actr3b, Actrt3, Adam32, Adamts19, Adamts5, Adamts1, Adcy2, Adcy8, Adcy9, Adcyap1r1, Adgra2, Adgrb2, Adm, Adora2b, Adra1a, Adra1d, Adra2b, Adrb1, Aebp1, Afap1, Agbl2,
AI314180, AI317395, AI661453, AI847670, AI849156, AI851790, Ajm1, Akip1, Akr1b1, Alcam, Aldh1a2, Alk, Als2, Alx3, Angpt1, Ankrd13a, Ankrd33b, Ap1b1, Ap3s1, App, Aqp11, Aqp3, Ar, Arg2, Arhgap20,
Arhgap31, Arid5b, Arx, Arxes1, Asb3, Ascl1, Ascl2, Atf3, Atg9b, Atoh1, Atoh8, Atp7b, AU040377, Avpr1a, AW061290, AW125753, AW146242, AW547186, B230317F23Rik, B4galnt1, B4galnt2, B630019A10Rik, Bach2, Bag2, Baiap2l1,
Bambi, Barhl1, Barhl2, Barx1, Barx2, BC011209, BC014699, BC019755, BC020025, BC021381, BC022623, BC023818, BC028663, BC034068, BC038286, BC049635, BC050196, BC050210, BC055811, BC061194, BC062109, BC066223, Bcan, Bcl11a, Bcl11b,
Bcl2l11, Bdnf, Bhlhe22, Bhlhe23, Bhlhe41, Bhmt2, Bin1, Bmi1, Bmp3, Bmp4, Bmp6, Bmp7, Bmper, Boc, Brinp3, Bsx, Btbd9, C130021I20, C1ql3, Ca10, Ca4, Ca7, Cabp7, Cacna1e, Cacna2d3,
Cacnb2, Cacnb3, Cacng4, Cadps2, Calhm6, Camk1d, Camk2d, Card10, Cav1, Cavin1, Cbln2, Cbs, Cbx2, Cbx4, Cbx8, Cc2d1b, Ccbe1, Ccdc125, Ccer1, Ccnd2, Ccr10, Cd14, Cd1d1, Cd24a, Cd70,
Cdc45, Cdc50b, Cdh11, Cdh13, Cdh2, Cdh20, Cdh22, Cdh4, Cdh8, Cdk14, Cdk5r2, Cdkn1c, Cdkn2c, Cds1, Cdx2, Cebpa, Cep57l1, Cetn3, Cfap418, Cgas, Chst11, Chst15, Chst2, Chst5, Chst7,
Chst8, Ciao2a, Cimap1b, Cimip3, Cish, Cited1, Cited4, Clcn3, Clmp, Clock, Clstn1, Cnih3, Cnppd1, Cnr1, Cntd1, Cntfr, Cntnap1, Coa3, Col12a1, Col15a1, Col19a1, Col27a1, Col2a1, Col4a1, Col4a2,
Colec12, Commd3, Comp, Corin, Cpne5, Cpne7, Crabp1, Cradd, Creb1, Creb5, Crhr1, Crisp2, Crmp1, Crnde, Cryba2, Cryzl1, Ctdsp1, Cuedc1, Cwh43, Cxcl12, Cxcr4, Cxxc4, Cyp1b1, Cyp24a1, Cyp26a1,
Cyp27b1, D130079A08Rik, D1Pas1, Daam2, Dab1, Dach1, Dact1, Dbx1, Dcbld2, Ddah1, Ddit4l, Ddx17, Defb8, Dgat2, Dio3, Dipk1c, Disc1, Dkk1, Dkk2, Dlk1, Dll1, Dll4, Dlx1, Dlx2, Dlx3,
Dlx4, Dmbx1, Dmgdh, Dmrt1, Dmrt2, Dmrt3, Dmrta1, Dmrta2, Dnaja4, Dnajb3, Dnajc22, Dpf3, Dpysl5, Dtx3l, Duoxa2, Dusp16, Dusp2, Dusp4, Dusp6, Dusp7, Dync2i1, E130018O15Rik, E130114P18Rik, E2f6, E330033J05Rik,
Ebag9, Ebf1, Ebf2, Ebf4, Eci3, Edaradd, Edil3, Edn1, Ednrb, Efhd1, Efna5, Efnb2, Egr2, Egr3, Eid1, Eif4g3, Eif5a2, Elfn1, Elovl4, Emilin2, Emilin3, En1, En2, Enpp1, Entpd2,
Eomes, Epas1, Hlf, Epb41l1, Epb41l4b, Epha5, Epha6, Epha7, Erlec1, Erp29, Esrp2, Esx1, Evx1, Evx2, Fam110c, Fam171b, Fam184b, Fam241a, Fbn1, Fbn2, Fbxl5, Fev, Fezf2, Ffar4, Fgf15, Fgf16,
Fgf3, Fgf5, Fgf8, Fgf9, Fgfr2, Fgfr3, Fign, Fkbp6, Fli1, Flrt2, Flt1, Flt3, Flt4, Fndc3a, Fosb, Fosl2, Foxa1, Foxa2, Foxb2, Foxc1, Foxc2, Foxd1, Foxd4, Foxe1, Foxf1,
Foxf2, Foxl2, Foxq1, Fras1, Frat1, Frmd5, Frmd6, Frzb, Fst, Fxyd7, Fzd1, Fzd2, Fzd3, Fzd4, Fzd6, Fzd7, Fzd8, Gab1, Gab2, Gabarap, Gabra1, Gabra2, Gabra4, Gabrb1, Gad2,
Gadd45g, Galnt12, Galnt17, Galnt3, Galnt6, Galr3, Gap43, Gata3, Gata4, Gata5, Gata6, Gatm, Gbx2, Gdf6, Gdf7, Gdnf, Gfra1, Gfra2, Ghsr, Gja1, Gjc1, Glrx2, Gm1833, Gm5089, Gmfb,
Gna12, Gnal, Gnao1, Golim4, Gp5, Gpat3, Gpd1, Gphn, Gpr157, Gpr176, Gpr180, Gpsm2, Gramd1b, Grap2, Grb14, Grhl2, Grid1, Grik1, Grik2, Grin2a, Grm7, Grm8, Gsc, Gsc2, Gsg1,
Gsx1, Gsx2, Gtf2f2, Gtf2h1, Gtf2ird2, Gucy2e, H1f4, H2-Ab1, H2-Eb1, H2-K1, H2-Q1, H2-Q10, H2-Q7, H2-Q8, H2ac1, H2ac10, H2ac11, H2ac12, H2ac13, H2ac15, H2ac18, H2ac19, H2ac22, H2ac23, H2ac25,
H2ac4, H2ac6, H2ac7, H2ac8, H2bc1, H2bc11, H2bc12, H2bc13, H2bc15, H2bc21, H2bc22, H2bc27, H2bc3, H2bc6, H2bc7, H2bc8, H2bc9, H3c1, H3c10, H3c11, H3c13, H3c14, H3c15, H3c2, H3c3,
H3c4, H3c6, H3c7, H3c8, H4c1, H4c11, H4c12, H4c14, H4c16, H4c17, H4c2, H4c3, H4c4, H4c6, H4c8, H4c9, Hacd2, Hand1, Hapln4, Hdgfl3, Hdhd5, Helt, Hes1, Hes5, Hes7,
Hey1, Hey2, Hhip, Hivep3, Hlx, Hmg20a, Hmga2, Hmgn3, Hmx1, Hmx3, Hoxa1, Hoxa10, Hoxa11, Hoxa2, Hoxa3, Hoxa4, Hoxa5, Hoxa6, Hoxaas2, Hoxb1, Hoxb13, Hoxb2, Hoxb3, Hoxb4, Hoxb6,
Hoxb7, Hoxb8, Hoxc10, Hoxc12, Hoxc13, Hoxc4, Hoxc5, Hoxc6, Hoxc8, Hoxc9, Hoxd10, Hoxd11, Hoxd13, Hoxd9, Hpcal4, Hps5, Hpse, Hs3st1, Hs3st3b1, Hs6st3, Hsf4, Hspa13, Hspa1a, Hspa1b, Hspa1l,
Hspa4l, Hspa5, Htr1a, Htr1b, Htr6, Htra1, Ido1, Ier5, Ifnlr1, Ifrd2, Igf1r, Igf2, Igfbp5, Igfbpl1, Igsf11, Il15ra, Il20ra, Ina, Insm1, Ints15, Irf2, Irf5, Irs4, Irx1, Irx2,
Irx3, Irx3os, Irx4, Irx5, Isl1, Isl2, Islr2, Itsn1, Jun, Kcna1, Kcna3, Kcna6, Kcna7, Kcnc4, Kcnd2, Kcnf1, Kcng3, Kcnj2, Kcnk12, Kcnk13, Kcnq3, Kcns3, Kctd6, Kel, Kif21a,
Kif26b, Kif5c, Kifc1, KIFC5A, Kirrel3, Klf2, Klhdc1, Klhl5, Mafa, Ky, Lancl3, Large1, Lats2, Lef1, Lepr, Lhx2, Lhx5, Lhx6, Lmbrd1, Lmo1, Lmx1a, Lmx1b, Lnx2, LOC229608, LOC271697,
LOC381438, LOC382523, LOC383974, LOC385769, LOC386518, LOC432662, LOC432881, LOC432907, LOC433424, LOC434573, LOC436493, LOC544719, LOC544988, LOC545465, LOC545554, LOC546387, LOC547099, LOC547403, Loxl1, Loxl3, Lpl, Lrat, Lratd2, Lrba, Lrfn5,
Lrig1, Lrig3, Lrp8, Lrrn1, Lrrtm1, Lrrtm3, Lsamp, Ltc4s, Lypd1, Mab21l1, Mab21l2, Macrod2, Macroh2a3, Mafb, Magi3, Man1a2, Man2a1, Map3k1, Map3k5, Map7d1, Ebf3, Marcks, Mark3, Mat2a, Matcap1,
Mc4r, Mdc1, Mdga2, Megf11, Meis1, Meox2, Metrnl, Mfsd1, Mfsd2a, MGC68323, Mir9-2hg, Mkx, Mlf1, Mllt3, Mlxipl, Mmp16, Mnx1, Moxd1, Mpdz, Mpp4, Mrc2, MRG1, Msh4, Msrb3, Msx1,
Msx2, Mto1, Myb, Mynn, Myo5a, Nags, Naprt, Nckap5, Ndufa13, Nebl, Nefh, Nefl, Nefm, Nes, Neto1, Neurod1, Neurod2, Neurog1, Neurog2, Neurog3, Nexn, Nfatc1, Nfia, Nfib, Nfic,
Nfil3, Nfix, Nfkbiz, Nhlh2, Niban1, Nin, Nkx1-2, Nkx2-2, Nkx2-3, Nkx2-4, Nkx2-5, Nkx2-6, Nkx2-9, Nkx3-2, Nkx6-1, Nkx6-2, Nmnat2, Nmral1, Myc, Nol4, Npas2, Npnt, Npr3, Nptx1, Npy,
Nr2e1, Nr2f2, Tec, Nr6a1, Nrn1, Nrp1, Nrp2, Nrros, Nsun3, Nt5e, Ntf3, Ntn1, Ntn4, Ntrk3, Nudt11, Nup50, Nxn, Oaf, Obi1, Ocln, Olfml2a, Olig1, Olig2, Olig3, Onecut1,
Onecut2, Onecut3, Opcml, Id3, Or6s1, Or7a40, Orai2, Osmr, Osr1, Osr2, Otp, Otx1, Otx2, Ovol1, Ovol2, Pabpc4, Pak5, Pantr1, Panx1, Paqr9, Parm1, Parp12, Parp9, Pax1, Pax2,
Pax3, Pax5, Pax6, Pax7, Pax8, Pax9, Pcdh1, Pcdh10, Pcdh18, Pcdh7, Pcdh8, Pcdhga10, Pcdhga11, Pcdhga12, Pcdhga2, Pcdhga3, Pcdhga8, Pcdhga9, Pcdhgb5, Pcdhgb6, Pcdhgb7, Pcdhgb8, Pcdhgc3, Pcdhgc4, Pcdhgc5,
Pced1a, Pcsk1, Pcsk5, Pde3a, Pdgfra, Pdik1l, Pdx1, Pdyn, Peak1, Peg10, Peg12, Peli2, Penk, Pfdn4, Pgd, Phf13, Phf6, Phf7, Phlda2, Phldb1, Phox2b, Pianp, Pitx1, Pitx3, Pkp1,
Pkp4, Plce1, Plekhg3, Plekho1, Plk5, Pllp, Plod1, Plod2, Plscr4, Plxnc1, Pmaip1, Podxl, Pole3, Rbp4, Pou3f2, Pou3f3, Pou3f4, Pou4f2, Pou4f3, Ppm1e, Ppm1l, Ppp1r14c, Ppp2r2c, Prdm1, Prdm16,
Prdm8, Prkag2, Prkar2b, Prkcq, Prkg2, Rax, Prok2, Prox1, Prr5l, Prss12, Psmb5, Ptbp3, Ptger4, Ptgr3, Ptpn13, Ptprs, Ptprt, Ptpru, Ptx3, PUNC, Purg, Pxdc1, Pmp22, Pygb, Rab20,
Rab31, Rab43, Rab6b, Raet1a, Raet1b, Raet1c, Raet1d, Raet1e, Rap2b, Rasa3, Rasd1, Rasgrf1, Rasgrf2, Reln, Rem1, Rexo2, Rgl3, Rgs2, Rgs20, Rgs7bp, Rheb, Cck, Ripk4, Ripply3, Rnf150,
Rnf168, Rnf2, Robo2, Ropn1l, Ror2, Rpp25, Rprm, Rps4l, Rps6ka4, Rpusd4, Rrn3, Rrs1, Rspo1, Rspo3, Rtn4rl1, Rtn4rl2, Ryr2, Sall1, Samd5, Sash1, Satb1, SCA1, Scai, Scarf2, Scd1,
Scube1, Sel1l3, Sema3a, Sema3e, Sema5b, Sema6a, Sema6d, Serf1, Serpine2, Setd7, Setdb1, Sez6, Sez6l, Sfrp1, Sfrp2, Sfrp5, Sgce, Sgk3, Sgpp1, Sgpp2, Sh3rf3, Shc3, Shc4, She, Shh,
Shox2, Sidt1, Sim1, Sir2l1, Six1, Six2, Six3, Six3os1, Six6, Skida1, Skor1, Slc16a2, Slc16a9, Slc1a3, Slc24a2, Slc25a31, Slc30a2, Slc30a3, Slc32a1, Slc33a1, Slc35f1, Slc38a4, Slc39a10, Slc39a14, Slc45a3,
Slc48a1, Slc6a20a, Slc6a4, Slco2a1, Slco3a1, Slit2, Slitrk3, Smad3, Smarca2, Smo, Snai2, Snap25, Snx33, Snx6, Snx8, Snx9, Sobp, Sowahb, Sox11, Sox18, Sox21, Sox3, Sox30, Sox4, Sox7,
Sox9, Sp7, Sp8, Spats2l, Spidr, Spon1, Spred1, Spsb4, Sptssb, Srd5a2, Srpk1, Sstr1, Sstr4, St6gal1, St6gal2, St8sia3, St8sia4, St8sia6, Stk10, Stk31, Stx4a, Stxbp6, Supv3l1, Susd6, Suv39h2,
Svep1, Sycp1, Sycp3, Syt10, Tacstd2, Tafa4, Tal1, Tal2, Tango2, Tbr1, Tbx15, Tbx18, Tbx2, Tbx20, Tbx3, Tbx4, Tbx5, Tcf21, Tcf3, Tcl1, Tdrd1, Tdrd6, Tdrkh, Tesc, Tex12,
Tfap2b, Tfap2c, Tfap2d, Tgfbr1, Thbd, Tiam2, Tifa, Tigd5, Tktl2, Tlcd4, Tle1, Tll1, Tlx1, Tlx2, Tlx3, Tmeff2, Tmem116, Tmem131, Tmem132e, Tmem163, Tmem178, Tmem185b, Tmem229a, TMEM28, Tmem50b,
Tmem70, Tnfrsf19, Tox, Tpm2, Tppp, Tra2a, Traf4, Traf5, Trhde, Tril, Trim50, Trp73, Trpc4, Trpc5, Trpc6, Trpv4, Tshz1, Tssk6, Tuft1, Tulp1, Twist2, U2af2, Ubb, Ubb-ps, Ube2e1,
Ube2j1, Ube2k, Ube2q2, Ubtd2, Ucn, Ufd1, Uhrf2, Umps, Unc13b, Unc5b, Unc5c, Unc5d, Uncx, Uqcc2, Usp1, Usp25, Usp3, Usp44, Vav3, Vax1, Vax2, Vgll2, Vps16, Vsig2, Vsx1,
Vsx2, Vwa2, Vwc2, Wdr20, Wdr27, Wnt1, Wnt16, Wnt2b, Wnt3, Wnt5a, Wnt6, Wnt7a, Wrap73, Wrn, Wt1, Yaf2, Ybx2, Ythdf2, Zar1, Zbtb11os1, Zbtb32, Zbtb46, Zc3hav1, Zcwpw1, Zeb2,
Zfp326, Zfp467, Zfp469, Zfp503, Zfp521, Zfpm1, Zfpm2, Zic1, Zic2, Zic4, Zmat3, Zmiz1, Znrf2, Znrf4

Gene set: CHiP RNF2-16625203
Study: PMID:16625203
